Organism: Homo sapiens
Source: Gene Ontology annotations
Aspect: biological process
Evidence codes: IDA direct assay; IEA electronic annotation; ISS sequence or structural similarity

Genes annotated directly (2):
- GCKR (glucokinase regulator): involved in, IDA PMID:14627435
- SLC2A5 (solute carrier family 2 member 5): involved in, ISS; IEA

Genes annotated directly: involved in, IEA (4):
SREBF1, CA1, TNF, LCN2

Further genes annotated to more specific terms (3):
PPARA SLC26A6 XBP1

GO term: response to fructose
Any process that results in a change in state or activity of a cell or an organism (in terms of movement, secretion, enzyme production, gene expression, etc.) as a result of a fructose stimulus.
Identifier: GO:0009750
Synonyms: response to fructose stimulus
Parent terms: is a response to hexose
Child terms with annotated genes: cellular response to fructose stimulus (4)
